# membrane bending

Organism: Saccharomyces cerevisiae S288C
Source: Gene Ontology annotations
Aspect: biological process
Evidence codes: IDA direct assay

A membrane organization process resulting in the bending of a membrane.

Genes annotated directly (4):
- MIC60 (Mic60p): involved in, IDA (part of cristae formation) PMID:28254827
- MIC10 (Mic10p): acts upstream of or within, IDA (part of cristae formation; occurs in mitochondrial inner membrane) PMID:25955211
- MGM1 (dynamin-related GTPase MGM1): involved in, IDA PMID:19752025; IDA PMID:32041880
- DNM1 (dynamin-related GTPase DNM1): acts upstream of or within, IDA (part of mitochondrial membrane fission) PMID:29202017

Identifier: GO:0097753
Parent terms: is a membrane organization
